Anemia, Dyserythropoietic, Congenital
Homo sapiens, Comparative Toxicogenomics Database

Identifier: MESH:D000742

Marker or mechanism genes (5):
- CDIN1 (CDAN1 interacting nuclease 1): OMIM 615631
- CDAN1 (codanin 1): OMIM 224120
- SEC23B (SEC23 homolog B, COPII component): PMID 19561605
- KLF1 (KLF transcription factor 1): OMIM 613673
- KIF23 (kinesin family member 23): OMIM 105600
